cellular component organization (part 2 of 2)
Homo sapiens, Harmonizome dataset GO Biological Process Annotations 2015

A process that results in the assembly, arrangement of constituent parts, or disassembly of a cellular component. (Gene Ontology, GO_0016043)

Link: http://amigo.geneontology.org/amigo/term/GO:0016043
Set type: biological process

Genes, continued:
MEF2A, MEF2C, MEI1, MEI4, MEIOB, MEN1, MERTK, MET, MFAP1, MFAP2, MFAP3, MFAP4, MFAP5, MFF, MFGE8, MFN1, MFN2, MFSD8, MGME1, MGST1, MIA3, MICAL1, MICAL2, MICAL3, MICALL1,
MICALL2, MICU1, MID1, MID1IP1, MIEF1, MIEF2, MIF, MINK1, MIS12, MIS18A, MIS18BP1, MISP, MITD1, MITF, MKI67, MKKS, MKLN1, MKS1, MKX, MLC1, MLH1, MLH3, MLKL, MLST8, MMP1,
MMP10, MMP11, MMP12, MMP13, MMP14, MMP15, MMP16, MMP19, MMP2, MMP20, MMP3, MMP7, MMP8, MMP9, MMS19, MNAT1, MNS1, MOAP1, MOB2, MON2, MORF4L1, MORF4L2, MOS, MPLKIP, MPO,
MPP7, MPV17, MPV17L2, MPZ, MPZL3, MRAS, MRE11, MRGBP, MRPL1, MRPL10, MRPL11, MRPL12, MRPL13, MRPL14, MRPL15, MRPL16, MRPL17, MRPL18, MRPL19, MRPL2, MRPL20, MRPL21, MRPL22, MRPL23, MRPL24,
MRPL27, MRPL28, MRPL3, MRPL30, MRPL32, MRPL33, MRPL34, MRPL35, MRPL36, MRPL37, MRPL38, MRPL39, MRPL4, MRPL40, MRPL41, MRPL42, MRPL43, MRPL44, MRPL46, MRPL47, MRPL48, MRPL49, MRPL50, MRPL51, MRPL52,
MRPL53, MRPL54, MRPL55, MRPL58, MRPL9, MRPS10, MRPS11, MRPS12, MRPS14, MRPS15, MRPS16, MRPS17, MRPS18A, MRPS18B, MRPS18C, MRPS21, MRPS22, MRPS23, MRPS24, MRPS25, MRPS26, MRPS27, MRPS28, MRPS30, MRPS31,
MRPS33, MRPS34, MRPS35, MRPS5, MRPS6, MRPS7, MRPS9, MRRF, MSH2, MSH3, MSH4, MSH5, MSH6, MSL1, MSL2, MSL3, MSRB1, MSRB2, MSTO1, MSX1, MSX2, MT-CO3, MT3, MTA1, MTA2,
MTA3, MTCH1, MTCH2, MTCL1, MTDH, MTERF1, MTERF4, MTF2, MTFMT, MTFP1, MTFR1, MTFR2, MTHFR, MTIF2, MTIF3, MTM1, MTMR2, MTO1, MTOR, MTRF1, MTRF1L, MTRFR, MTSS1, MTSS2, MUC20,
MUL1, MUM1, MUSK, MYADM, MYB, MYBL2, MYBPC3, MYC, MYCBP2, MYF5, MYH10, MYH11, MYH14, MYH2, MYH3, MYH4, MYH6, MYH9, MYL12A, MYL2, MYLK, MYLK3, MYMK, MYO18A, MYO1A,
MYO1B, MYO1C, MYO1E, MYO5A, MYO6, MYO7A, MYO9B, MYOC, MYOCD, MYOD1, MYOF, MYOZ1, MYPN, MYRF, MYSM1, MZB1, NAA10, NAA50, NAA60, NACC1, NACC2, NAGLU, NAGPA, NAIF1, NAIP,
NAP1L1, NAP1L2, NAP1L3, NAP1L4, NAP1L5, NAPA, NAPB, NAPG, NASP, NAV1, NAXE, NBEAL2, NBN, NBR1, NCAM1, NCAN, NCAPD2, NCAPD3, NCAPG, NCAPG2, NCAPH, NCAPH2, NCBP1, NCBP2, NCDN,
NCF1, NCF2, NCF4, NCK1, NCK2, NCKAP1, NCKAP1L, NCKIPSD, NCOA1, NCOA2, NCOA3, NCOR1, NCOR2, NCSTN, NDC1, NDC80, NDE1, NDEL1, NDNF, NDOR1, NDP, NDRG1, NDUFA13, NDUFAF1, NDUFAF3,
NDUFAF4, NDUFAF5, NDUFAF6, NDUFAF7, NDUFS1, NDUFS4, NDUFS5, NDUFS6, NDUFS7, NDUFS8, NEB, NEBL, NECTIN1, NECTIN2, NECTIN3, NECTIN4, NEDD1, NEDD4, NEDD9, NEFH, NEFL, NEFM, NEK1, NEK11, NEK2,
NEK3, NEK4, NEK6, NEK7, NEK9, NES, NEURL1, NEURL2, NF1, NF2, NFASC, NFATC1, NFE2, NFIB, NFKB2, NFS1, NFU1, NGF, NHERF1, NHERF2, NID1, NID2, NIFK, NIN, NINL,
NIP7, NIPBL, NISCH, NKD2, NKX2-5, NKX2-8, NLGN1, NLGN2, NLGN3, NLGN4X, NLGN4Y, NLRC4, NLRP3, NLRP5, NME5, NME7, NMT2, NOA1, NOC2L, NOCT, NOD1, NOD2, NODAL, NOG, NOL3,
NOLC1, NOS1, NOS2, NOS3, NOTCH1, NOTCH4, NOTO, NOX1, NOX4, NOXO1, NPC1, NPHP1, NPHP3, NPHP4, NPHS1, NPHS2, NPLOC4, NPM1, NPM2, NPNT, NPTX1, NPY, NR2E1, NR3C1, NR4A2,
NRAS, NRCAM, NRDC, NREP, NRF1, NRG1, NRG3, NRP1, NRTN, NRXN1, NRXN2, NRXN3, NSD1, NSD2, NSD3, NSF, NSFL1C, NSG1, NSG2, NSL1, NSMCE2, NSUN2, NSUN4, NTF3, NTF4,
NTMT1, NTN4, NTNG1, NTNG2, NTRK1, NTRK2, NUAK2, NUBP1, NUBP2, NUBPL, NUDC, NUDT21, NUF2, NUFIP1, NUMA1, NUMB, NUMBL, NUP107, NUP133, NUP153, NUP155, NUP160, NUP188, NUP205, NUP210,
NUP214, NUP35, NUP37, NUP42, NUP43, NUP50, NUP54, NUP58, NUP62, NUP85, NUP88, NUP93, NUP98, NUPR1, NUSAP1, NYAP1, NYAP2, OAT, OBSCN, OBSL1, OCLN, OCRL, ODAD1, ODAD2, ODAD3,
ODF2, OFD1, OGA, OGFOD1, OGT, OIP5, OLFM1, OLFM4, OLFML2A, OMA1, OMG, ONECUT1, ONECUT2, OOEP, OPA1, OPA3, OPHN1, OPTN, OSBPL8, OTC, OTOF, OTX2, OVOL1, OXA1L, P2RX1,
P2RX2, P2RX3, P2RX4, P2RX6, P2RX7, P2RY1, P2RY12, P3H1, P3H2, P3H3, P3H4, P4HA1, P4HB, PACS1, PACS2, PACSIN1, PACSIN2, PACSIN3, PADI2, PADI4, PADI6, PAF1, PAFAH1B1, PAK1, PAK2,
PAK3, PAK4, PAK5, PAK6, PALLD, PALM, PALS1, PALS2, PANK2, PANX1, PANX2, PANX3, PARD3, PARD6A, PARD6B, PARD6G, PARK7, PARP1, PARP3, PARVA, PARVB, PARVG, PATJ, PATL1, PAWR,
PAX2, PAX6, PAX7, PAX8, PAXIP1, PBK, PBRM1, PCBD1, PCBD2, PCDHB10, PCDHB11, PCDHB13, PCDHB14, PCDHB16, PCDHB2, PCDHB3, PCDHB4, PCDHB5, PCDHB6, PCDHB9, PCGF1, PCGF2, PCLAF, PCLO, PCM1,
PCNA, PCNT, PDCD10, PDCD6IP, PDCL, PDE4D, PDE4DIP, PDE6D, PDGFA, PDGFB, PDGFC, PDGFRA, PDGFRB, PDLIM3, PDLIM7, PDPK1, PDPN, PDS5A, PDS5B, PDSS1, PDSS2, PDXP, PDZD11, PDZD8, PDZRN3,
PEAK1, PECAM1, PELO, PER1, PER2, PERP, PES1, PEX1, PEX10, PEX11A, PEX11B, PEX11G, PEX12, PEX14, PEX16, PEX19, PEX2, PEX26, PEX3, PEX5, PEX5L, PEX6, PEX7, PFDN1, PFDN6,
PFKL, PFKM, PFN1, PFN2, PFN3, PHACTR1, PHACTR4, PHAX, PHB1, PHC1, PHETA1, PHETA2, PHF1, PHF13, PHF19, PHF2, PHF20, PHF21A, PHF8, PHGDH, PHIP, PHOX2B, PIAS1, PICALM, PICK1,
PID1, PIF1, PIGR, PIGW, PIH1D1, PIK3C2A, PIK3C3, PIK3R4, PILRB, PIM2, PIM3, PIMREG, PINK1, PINX1, PIP5K1A, PIP5K1C, PKD1, PKD2, PKD2L1, PKHD1, PKMYT1, PKN1, PKN2, PKP1, PKP2,
PKP3, PKP4, PLA2G1B, PLA2G2A, PLA2G3, PLA2G7, PLAGL2, PLCE1, PLD2, PLD6, PLEC, PLEK, PLEK2, PLEKHA1, PLEKHA7, PLEKHF1, PLEKHH2, PLEKHM2, PLG, PLIN5, PLK1, PLK2, PLK3, PLK4, PLK5,
PLN, PLOD1, PLOD2, PLOD3, PLP1, PLPPR4, PLSCR1, PLSCR2, PLSCR3, PLSCR4, PLTP, PLXNA4, PLXNB1, PLXND1, PMAIP1, PMEL, PML, PMP2, PMP22, PNPLA2, PNPT1, POC1A, POC1B, POGZ, POLA1,
POLA2, POLD1, POLD2, POLD3, POLD4, POLDIP2, POLE, POLE2, POLE3, POLE4, POLG2, POLQ, POLR1B, POLR1E, POLR2D, POLRMT, POM121, POMP, POMT1, POPDC1, POSTN, POT1, POU4F1, PPARGC1A, PPARGC1B,
PPAT, PPIA, PPIB, PPID, PPIF, PPIH, PPIL2, PPM1F, PPP1R12A, PPP1R9A, PPP1R9B, PPP2CA, PPP2CB, PPP2R1A, PPP2R2A, PPP2R2D, PPP2R3C, PPP5C, PPRC1, PPT1, PQBP1, PRDM14, PRDM2, PRDM5, PRDM6,
PRDM7, PRDM8, PRDM9, PRDX3, PRDX4, PREB, PRELID1, PREX1, PREX2, PRF1, PRICKLE2, PRIM1, PRIM2, PRKAA1, PRKAA2, PRKAB1, PRKAB2, PRKACA, PRKAG1, PRKAG2, PRKAG3, PRKAR1A, PRKAR2B, PRKCA, PRKCB,
PRKCD, PRKCE, PRKCI, PRKCQ, PRKCZ, PRKD1, PRKDC, PRKG1, PRKG2, PRKN, PRLR, PRM1, PRM2, PRMT1, PRMT2, PRMT3, PRMT5, PRMT6, PRMT7, PRMT8, PRND, PRNP, PROX1, PRPF19, PRPF3,
PRPF31, PRPF40A, PRPF6, PRPF8, PRPH, PRR16, PRSS1, PRSS2, PSEN1, PSIP1, PSMB10, PSMD10, PSMD11, PSMD13, PSMD5, PSMD9, PSME4, PSMG1, PSMG2, PSRC1, PSTPIP2, PTBP2, PTCD2, PTCD3, PTCH1,
PTEN, PTGES3, PTGFRN, PTK2, PTK2B, PTK6, PTK7, PTPA, PTPDC1, PTPN1, PTPN23, PTPRD, PTPRK, PTPRM, PTPRN, PTPRO, PTPRS, PTPRZ1, PTRH1, PTTG1, PTTG2, PUM1, PUM2, PURA, PVR,
PXDN, PXN, PYCARD, PYGO1, PYGO2, PYY, QPRT, QRSL1, RAB10, RAB11A, RAB11FIP3, RAB12, RAB13, RAB14, RAB15, RAB17, RAB18, RAB1A, RAB1B, RAB20, RAB22A, RAB23, RAB25, RAB26, RAB27A,
RAB29, RAB2A, RAB30, RAB31, RAB32, RAB34, RAB35, RAB37, RAB38, RAB39A, RAB39B, RAB3A, RAB3B, RAB3C, RAB3D, RAB3GAP1, RAB3IP, RAB40A, RAB40AL, RAB40B, RAB40C, RAB43, RAB4A, RAB5A, RAB5B,
RAB7A, RAB8A, RAB8B, RAB9A, RAB9B, RABEP1, RABGEF1, RABIF, RAC1, RAC2, RAC3, RACGAP1, RAD21, RAD21L1, RAD23B, RAD50, RAD51, RAD51C, RAD51D, RAD52, RAD54B, RAD54L, RADIL, RAE1, RAF1,
RAG1, RAG2, RALA, RALGAPA2, RALGAPB, RAMAC, RAMP1, RAMP2, RAMP3, RAN, RANBP10, RANBP2, RANBP9, RAP1A, RAP1B, RAP1GDS1, RAP2A, RAP2B, RAP2C, RAPGEF2, RAPGEF6, RAPSN, RARG, RARS2, RASA1,
RASGRF1, RB1, RB1CC1, RBBP4, RBBP5, RBBP7, RBBP8, RBFOX2, RBL1, RBL2, RBM5, RBMX, RBMXL1, RBPJ, RBSN, RC3H1, RCBTB1, RCC1, RCC2, RCOR1, RDX, REC8, RECK, RECQL, RECQL4,
RECQL5, REEP1, REEP2, REEP3, REEP4, RELN, REPS2, RER1, RERE, REST, RET, RFC1, RFC2, RFC3, RFC4, RFC5, RFLNB, RFT1, RFTN1, RFX3, RFX4, RGS14, RHO, RHOA, RHOC,
RHOD, RHOF, RHOG, RHOJ, RHOQ, RHOT1, RHOT2, RHOU, RIC3, RIC8A, RICTOR, RILPL1, RILPL2, RIMS1, RING1, RIOX1, RIPK1, RIPK3, RLF, RNASE10, RND1, RND3, RNF168, RNF19A, RNF2,
RNF20, RNF212, RNF40, RNF8, RO60, ROCK1, ROCK2, ROPN1B, RP1, RP2, RPA1, RPA2, RPA3, RPF1, RPF2, RPGR, RPGRIP1L, RPH3A, RPH3AL, RPL10, RPL10A, RPL11, RPL12, RPL13, RPL13A,
RPL14, RPL15, RPL18, RPL18A, RPL19, RPL21, RPL22, RPL23, RPL23A, RPL24, RPL26, RPL26L1, RPL27, RPL27A, RPL28, RPL29, RPL3, RPL30, RPL31, RPL32, RPL34, RPL35, RPL35A, RPL36, RPL36A,
RPL37, RPL37A, RPL38, RPL39, RPL3L, RPL4, RPL41, RPL5, RPL6, RPL7, RPL7A, RPL8, RPL9, RPLP0, RPLP1, RPLP2, RPN1, RPN2, RPS10, RPS11, RPS12, RPS13, RPS14, RPS15, RPS15A,
RPS16, RPS17, RPS18, RPS19, RPS2, RPS20, RPS21, RPS23, RPS24, RPS25, RPS27, RPS27A, RPS28, RPS29, RPS3, RPS3A, RPS4X, RPS4Y1, RPS5, RPS6, RPS6KA4, RPS6KA5, RPS7, RPS8, RPS9,
RPSA, RPTOR, RRM1, RRM2, RRN3, RRP7A, RRP8, RSF1, RSPH1, RSPH4A, RSPH9, RSPO1, RSU1, RTEL1, RTF1, RTL10, RTN3, RTN4, RTN4R, RTN4RL1, RTN4RL2, RTP3, RTP4, RUVBL1, RUVBL2,
RXRA, RXRG, RYBP, RYK, RYR3, S100A10, S100A4, S100A6, S100A9, S100B, S1PR1, SACK1D, SAFB, SALL1, SAMD9L, SAMHD1, SAMM50, SAP130, SAP18, SAP30, SAP30L, SAR1B, SART1, SART3, SASS6,
SATB1, SATB2, SBDS, SBF2, SCAF11, SCARA5, SCARB1, SCARF1, SCFD1, SCIN, SCLT1, SCMH1, SCN3B, SCO1, SCO2, SCP2, SCRIB, SCUBE1, SCUBE3, SCX, SDAD1, SDC1, SDC2, SDC3, SDC4,
SDCBP, SDCCAG8, SDHAF1, SEC11A, SEC11C, SEC13, SEC16A, SEC16B, SEC22A, SEC22C, SEC23A, SEC23IP, SEC24A, SEC24B, SEC24C, SEC24D, SEC31A, SEC61A1, SEC61B, SEC61G, SEC62, SEC63, SEH1L, SEMA3A, SEMA3E,
SEMA5A, SEMA6A, SEPTIN11, SEPTIN2, SEPTIN4, SEPTIN7, SEPTIN9, SERAC1, SERP1, SERPINA5, SERPINB5, SERPINE1, SERPINE2, SERPINF2, SERPINH1, SET, SETD1A, SETD1B, SETD2, SETD3, SETD7, SETDB1, SETDB2, SETMAR, SETSIP,
SETX, SEZ6, SEZ6L, SF1, SF3A1, SF3A2, SF3A3, SF3B3, SFI1, SFMBT1, SFN, SFPQ, SFRP2, SFSWAP, SFTPC, SGCD, SGCG, SGCZ, SGF29, SGIP1, SGO1, SGO2, SH2B1, SH2B2, SH3BGR,
SH3BGRL3, SH3D19, SH3GL2, SH3GLB1, SH3KBP1, SH3PXD2B, SH3TC2, SHANK1, SHANK2, SHANK3, SHARPIN, SHC1, SHH, SHKBP1, SHMT1, SHMT2, SHPRH, SHQ1, SHROOM1, SHROOM2, SHROOM3, SHROOM4, SIDT2, SIN3A, SIN3B,
SIPA1, SIPA1L1, SIRT1, SIRT2, SIRT3, SIRT6, SIRT7, SIX2, SIX4, SKA1, SKA2, SKA3, SKAP2, SKI, SKIC8, SKP1, SLAIN2, SLC11A1, SLC11A2, SLC16A1, SLC1A1, SLC1A3, SLC22A1, SLC22A6, SLC25A33,
SLC25A36, SLC25A4, SLC2A1, SLC2A4, SLC2A8, SLC34A1, SLC4A5, SLC6A1, SLC6A4, SLC7A6, SLC7A7, SLC7A9, SLC9A1, SLC9A6, SLIRP, SLIT2, SLITRK1, SLITRK2, SLITRK3, SLITRK4, SLITRK5, SLITRK6, SLU7, SMAD1, SMAD2,
SMAD3, SMAD4, SMAD7, SMARCA1, SMARCA2, SMARCA4, SMARCA5, SMARCAD1, SMARCAL1, SMARCB1, SMARCC1, SMARCC2, SMARCD1, SMARCD2, SMARCD3, SMARCE1, SMC1A, SMC1B, SMC2, SMC3, SMC4, SMC5, SMC6, SMCHD1, SMG6,
SMNDC1, SMO, SMOC1, SMOC2, SMYD1, SMYD2, SMYD3, SNAI1, SNAI2, SNAP23, SNAP25, SNAP29, SNAP47, SNAP91, SNAPIN, SNCA, SNCB, SNCG, SNF8, SNRNP200, SNRPB, SNRPC, SNRPD1, SNRPD2, SNRPD3,
SNRPE, SNRPF, SNRPG, SNTA1, SNUPN, SNX1, SNX10, SNX11, SNX12, SNX18, SNX19, SNX2, SNX3, SNX30, SNX32, SNX33, SNX4, SNX5, SNX6, SNX7, SNX8, SNX9, SOAT1, SOAT2, SOD1,
SOD2, SON, SORBS1, SORBS2, SORBS3, SORT1, SOX1, SOX12, SOX15, SOX17, SOX2, SOX6, SOX9, SP100, SP110, SP140, SP140L, SPACA1, SPAG1, SPAG16, SPAG4, SPAG5, SPAG6, SPAG9, SPAM1,
SPARC, SPART, SPAST, SPATA13, SPATA18, SPATA22, SPC24, SPC25, SPCS1, SPCS2, SPCS3, SPDL1, SPDYA, SPECC1L, SPEF2, SPESP1, SPG7, SPI1, SPICE1, SPIN1, SPINK5, SPINT1, SPIRE1, SPIRE2, SPMAP2,
SPMIP6, SPO11, SPOCK2, SPP1, SPP2, SPR, SPRY1, SPRY2, SPTA1, SPTAN1, SPTB, SPTBN1, SPTBN2, SPTBN4, SPTBN5, SQSTM1, SRC, SRCAP, SRCIN1, SRF, SRGAP2, SRGAP2C, SRGN, SRMS, SRP14,
SRP19, SRP54, SRP68, SRP72, SRP9, SRPK1, SRPK2, SRPRA, SRPRB, SRPX, SRR, SRSF1, SRSF10, SRSF12, SRSF5, SRSF6, SRSF9, SS18, SS18L1, SSBP1, SSBP3, SSH1, SSH2, SSH3, SSNA1,
SSR1, SSR2, SSR3, SSR4, SSRP1, SSTR3, SSX2IP, ST13, STAG1, STAG2, STAG3, STAM, STAM2, STAP1, STARD9, STC1, STIL, STK11, STK24, STK25, STK26, STK36, STK4, STMN1, STMN3,
STMN4, STMND1, STN1, STOM, STOML2, STRA13, STRA8, STRADB, STRAP, STRC, STRIP1, STRIP2, STRN, STX10, STX11, STX12, STX16, STX17, STX18, STX19, STX1A, STX1B, STX2, STX3, STX4,
STX5, STX6, STX7, STX8, STXBP1, STXBP3, SUDS3, SUGT1, SULF1, SULF2, SUMO1, SUN1, SUN2, SUN3, SUN5, SUPT16H, SUPT20H, SUPT3H, SUPT4H1, SUPT5H, SUPT6H, SUPT7L, SUPV3L1, SURF1, SURF4,
SUV39H1, SUV39H2, SUZ12, SVIL, SYCE1, SYCE1L, SYCE2, SYCE3, SYCP1, SYCP2, SYCP3, SYDE1, SYNDIG1, SYNE1, SYNE2, SYNE3, SYNGAP1, SYNJ1, SYNJ2BP, SYNM, SYP, SYS1, SYT1, SYT10, SYT11,
SYT12, SYT13, SYT14, SYT16, SYT17, SYT2, SYT3, SYT4, SYT5, SYT6, SYT7, SYT8, SYT9, SYTL1, SYTL2, SYTL3, SYTL4, SYTL5, SZT2, TACC1, TACC2, TACC3, TADA1, TADA2A, TADA2B,
TADA3, TAF1, TAF10, TAF12, TAF1B, TAF1L, TAF5, TAF5L, TAF6L, TAF7, TAF7L, TAF9, TAFAZZIN, TANC1, TAOK2, TAPBP, TARBP2, TARDBP, TBC1D1, TBC1D20, TBC1D24, TBC1D32, TBC1D4, TBCA, TBCC,
TBCCD1, TBCD, TBCE, TBL1X, TBL1XR1, TBL1Y, TBPL1, TC2N, TCAP, TCF15, TCF3, TCF4, TCF7L1, TCF7L2, TCIRG1, TCP1, TCTN1, TCTN2, TCTN3, TDG, TDRD12, TDRD3, TDRD5, TDRD9, TDRKH,
TECPR1, TEFM, TEK, TEKT2, TEKT3, TEKT4, TENM1, TENT4A, TENT4B, TEP1, TERB1, TERF1, TERF2, TERF2IP, TERT, TESC, TESK1, TESK2, TESPA1, TET1, TET2, TET3, TEX11, TEX12, TEX14,
TEX15, TFAM, TFAP2A, TFAP4, TFB1M, TFB2M, TFCP2L1, TFEB, TFIP11, TGFB1, TGFB2, TGFB3, TGFBI, TGFBR1, TGFBR3, TGM1, TGM2, TGM3, TGS1, THBS1, THEM4, THG1L, THOC5, THSD4, THY1,
TICRR, TIE1, TIMELESS, TIMM10, TIMM21, TIMM22, TIMM50, TIMM9, TIMP1, TIMP2, TINF2, TIPIN, TJAP1, TJP1, TJP2, TK1, TLK1, TLK2, TLL1, TLL2, TLN1, TLN2, TMED10, TMED2, TMED5,
TMED9, TMEM106B, TMEM107, TMEM11, TMEM123, TMEM127, TMEM135, TMEM138, TMEM150A, TMEM150B, TMEM150C, TMEM17, TMEM216, TMEM231, TMEM237, TMEM33, TMEM43, TMEM67, TMEM70, TMF1, TMOD1, TMOD2, TMOD3, TMOD4, TMPRSS6,
TMSB10, TMSB4X, TMSB4Y, TNC, TNF, TNFAIP1, TNFAIP3, TNFRSF11B, TNFRSF1A, TNFRSF9, TNFSF11, TNIK, TNKS, TNMD, TNN, TNNT2, TNP1, TNPO1, TNR, TNRC18, TNS1, TNXB, TOMM22, TOP1, TOP1MT,
TOP2A, TOP2B, TOP3A, TOP3B, TOPORS, TOR1A, TOR1AIP1, TOR1AIP2, TOR1B, TOR2A, TOX, TOX2, TOX3, TOX4, TP53, TP53INP1, TP53INP2, TP63, TP73, TPGS1, TPM1, TPP1, TPPP, TPPP3, TPR,
TPSAB1, TPST2, TPX2, TRADD, TRAF1, TRAF2, TRAF6, TRAM1, TRAPPC4, TRAPPC8, TRDN, TRIAP1, TRIM16, TRIM21, TRIM22, TRIM27, TRIM28, TRIM34, TRIM37, TRIM4, TRIM6, TRIM72, TRIOBP, TRIP10, TRIP11,
TRIP13, TRIP6, TRMT10C, TRMT61B, TRPM7, TRPM8, TRPV4, TRPV5, TRRAP, TSC1, TSC2, TSFM, TSG101, TSGA10, TSKU, TSNARE1, TSPAN2, TSPAN32, TSPAN4, TSPO, TSPY2, TSPY4, TSPY8, TSPYL1, TSPYL2,
TSPYL4, TSPYL5, TSPYL6, TSR1, TSSK6, TTBK2, TTC17, TTC19, TTC21B, TTC28, TTC8, TTF1, TTK, TTL, TTLL1, TTLL3, TTLL5, TTLL6, TTN, TTR, TTYH1, TUBA1A, TUBA1B, TUBA1C, TUBA3E,
TUBA4A, TUBAL3, TUBB, TUBB1, TUBB2A, TUBB2B, TUBB3, TUBB4A, TUBB4B, TUBB6, TUBB8, TUBD1, TUBE1, TUBG1, TUBG2, TUBGCP2, TUBGCP3, TUBGCP4, TUBGCP5, TUBGCP6, TUFM, TULP1, TWF1, TWF2, TWNK,
TXNDC5, TXNDC8, TXNL4A, TXNL4B, TYMP, TYRO3, TYRP1, TYSND1, UBA52, UBB, UBC, UBD, UBE2A, UBE2B, UBE2C, UBE2E1, UBE2I, UBE2N, UBE2S, UBE2U, UBN1, UBR2, UBTF, UBXN2A, UBXN2B,
UCN, UGT8, UHMK1, UHRF1, UIMC1, ULK1, ULK2, ULK3, ULK4, UNC119B, UNC13A, UNC13B, UPK1A, UPK2, UPK3A, UQCC1, UQCC2, USE1, USH1C, USO1, USP15, USP16, USP21, USP22, USP3,
USP30, USP33, USP37, USP39, USP4, USP44, USP49, USP51, USP6NL, USP7, USP8, USP9X, USPL1, UTP3, UTY, UVRAG, UXS1, UXT, VAMP1, VAMP2, VAMP3, VAMP4, VAMP5, VAMP7, VAMP8,
VANGL2, VAPA, VAPB, VASP, VAV2, VAV3, VAX2, VCAM1, VCAN, VCL, VCP, VCPIP1, VCX, VDR, VHL, VIL1, VILL, VIM, VIT, VMA21, VMP1, VPS18, VPS25, VPS28, VPS33B,
VPS36, VPS37A, VPS37B, VPS37C, VPS37D, VPS41, VPS4A, VPS4B, VPS54, VPS72, VRK1, VSIG1, VTA1, VTI1A, VTI1B, VTN, VWA1, VWA2, VWF, WAC, WAPL, WAS, WASF1, WASF2, WASF3,
WASHC1, WASHC4, WASL, WBP2NL, WDCP, WDHD1, WDPCP, WDR19, WDR35, WDR45, WDR45B, WDR5, WDR77, WDR82, WDTC1, WEE1, WEE2, WHAMM, WHRN, WIPF1, WIPI1, WIPI2, WIZ, WNT11, WNT16,
WNT2, WNT3, WNT3A, WNT4, WNT5A, WNT7A, WNT7B, WRAP53, WRN, WT1, WTIP, WWTR1, XIAP, XIRP1, XIRP2, XK, XKR8, XPC, XRCC2, XRCC5, XRCC6, YAP1, YEATS2, YEATS4, YKT6,
YME1L1, YTHDC1, YWHAB, YWHAE, YWHAG, YWHAH, YWHAQ, YWHAZ, YY1, ZBTB1, ZC3HC1, ZC4H2, ZDHHC15, ZDHHC22, ZDHHC23, ZFAND6, ZFP42, ZFPM1, ZFYVE16, ZFYVE27, ZFYVE9, ZKSCAN3, ZMIZ1, ZMPSTE24, ZMYM3,
ZMYM4, ZMYM6, ZMYND10, ZMYND11, ZNF135, ZNF148, ZNF207, ZNF335, ZNF385A, ZNF462, ZNF703, ZNF830, ZNHIT1, ZNHIT6, ZNRD2, ZPBP, ZPBP2, ZPR1, ZRANB1, ZRANB3, ZRSR2, ZSCAN4, ZSWIM6, ZW10, ZWILCH,
ZWINT, ZYX, ZZZ3
